GO term: cellular response to nicotine
Species: Macaca mulatta
Database: Gene Ontology annotations
Description: Any process that results in a change in state or activity of a cell (in terms of movement, secretion, enzyme production, gene expression, etc.) as a result of a nicotine stimulus.
Identifier: GO:0071316
Parent terms: is a response to nicotine; is a cellular response to chemical stimulus
Aspect: biological process
Evidence codes: IEA electronic annotation

Genes annotated directly: involved in, IEA (5):
B2M BAD NFKB1 RELA TNF
